# PMC11187367__F6

Organism: Homo sapiens
Source: Harmonizome dataset PFOCR Pathway Figure Associations 2024
Set type: pathway
Association: protein-pathway associations extracted from figures in published literature
Measurement: association by literature curation

Summary of the findings (Pathway Figure Optical Character Recognition, )

Genes (12):
CD163, CD44, CD74, CXCL12, CXCR2, CYTL1, GDF10, IL18, MIF, PROC, TNF, UCMA

Study: PMC11187367
Link: https://pfocr.wikipathways.org/figures/PMC11187367__F6.html
